# Inh L5-6 PVALB ZFPM2-AS1, allen brain

Organism: Homo sapiens
Source: Human Reference Atlas ASCT+B tables
Organ: allen brain
References: Bakken, Trygve E et al. 2021. “Comparative Cellular Analysis of Motor Cortex in Human, Marmoset and Mouse.” Nature 598 (7879): 111–19. https://doi.org/10.1038/s41586-021-03465-8.; https://doi.org/10.1038/s41586-021-03465-8

Gene markers (3):
- PCDH15 (protocadherin related 15)
- SEMA6D (semaphorin 6D)
- ZFPM2-AS1 (ZFPM2 antisense RNA 1)

Located in: Primary motor cortex
